# X-linked sideroblastic anemia

Organism: Homo sapiens
Source: DisGeNET, all sources
Class: Disease or Syndrome

Score 0.3 or more (1):
ALAS2

Score below 0.1, mostly text-mined (15):
- ABCB7 (ATP binding cassette subfamily B member 7)
- FXN (frataxin)
- GATA1 (GATA binding protein 1)
- GYPA (glycophorin A (MNS blood group))
- GYPB (glycophorin B (MNS blood group))
- GYPE (glycophorin E (MNS blood group))
- HFE (homeostatic iron regulator)
- WNT1 (Wnt family member 1)
- SUCLA2 (succinate-CoA ligase ADP-forming subunit beta)
- INTS1 (integrator complex subunit 1)
- GLRX5 (glutaredoxin 5)
- NDUFB11 (NADH:ubiquinone oxidoreductase subunit B11)
- SLC25A38 (solute carrier family 25 member 38)
- QRSL1 (glutaminyl-tRNA amidotransferase subunit QRSL1)
- FTMT (ferritin mitochondrial)

UMLS: C4551511
